# GID complex (GO:0034657)

Organism: Homo sapiens
Source: miEAA, GO Annotations indirect mature

microRNAs (124):
hsa-let-7a-3p hsa-let-7b-5p hsa-let-7c-5p hsa-let-7e-5p hsa-let-7f-5p hsa-miR-1245b-3p hsa-miR-125b-5p hsa-miR-1263 hsa-miR-128-3p hsa-miR-1289 hsa-miR-130b-5p hsa-miR-138-5p hsa-miR-140-3p hsa-miR-1468-3p hsa-miR-149-5p hsa-miR-150-3p hsa-miR-152-3p hsa-miR-16-1-3p hsa-miR-17-3p hsa-miR-183-3p hsa-miR-183-5p hsa-miR-19a-3p hsa-miR-19b-3p hsa-miR-203a-3p hsa-miR-20a-3p
hsa-miR-21-5p hsa-miR-212-5p hsa-miR-22-3p hsa-miR-222-5p hsa-miR-23b-3p hsa-miR-26b-5p hsa-miR-27a-3p hsa-miR-27b-3p hsa-miR-29a-3p hsa-miR-29b-3p hsa-miR-29c-3p hsa-miR-3064-5p hsa-miR-3065-3p hsa-miR-30e-5p hsa-miR-3189-3p hsa-miR-3194-3p hsa-miR-3200-5p hsa-miR-33a-5p hsa-miR-33b-5p hsa-miR-342-3p hsa-miR-3688-3p hsa-miR-3691-5p hsa-miR-376b-5p hsa-miR-376c-5p hsa-miR-377-5p
hsa-miR-3913-3p hsa-miR-3941 hsa-miR-412-3p hsa-miR-4282 hsa-miR-4301 hsa-miR-431-5p hsa-miR-4330 hsa-miR-4418 hsa-miR-4452 hsa-miR-4495 hsa-miR-4528 hsa-miR-455-3p hsa-miR-455-5p hsa-miR-4635 hsa-miR-4659a-5p hsa-miR-4659b-5p hsa-miR-466 hsa-miR-4672 hsa-miR-4687-5p hsa-miR-4722-3p hsa-miR-4738-3p hsa-miR-4752 hsa-miR-4753-3p hsa-miR-4766-5p hsa-miR-4790-3p
hsa-miR-4794 hsa-miR-484 hsa-miR-487a-5p hsa-miR-487b-5p hsa-miR-489-3p hsa-miR-5003-3p hsa-miR-509-3-5p hsa-miR-509-5p hsa-miR-5092 hsa-miR-5093 hsa-miR-510-3p hsa-miR-514a-3p hsa-miR-514b-3p hsa-miR-5197-3p hsa-miR-548ac hsa-miR-548aj-5p hsa-miR-548av-3p hsa-miR-548aw hsa-miR-548bb-3p hsa-miR-548d-3p hsa-miR-548f-5p hsa-miR-548g-5p hsa-miR-548h-3p hsa-miR-548l hsa-miR-548n
hsa-miR-548x-5p hsa-miR-548z hsa-miR-549a-3p hsa-miR-5691 hsa-miR-570-3p hsa-miR-595 hsa-miR-6086 hsa-miR-6499-3p hsa-miR-6504-5p hsa-miR-655-5p hsa-miR-664a-5p hsa-miR-6727-3p hsa-miR-6747-3p hsa-miR-6768-5p hsa-miR-6805-3p hsa-miR-6809-3p hsa-miR-6833-5p hsa-miR-6844 hsa-miR-708-3p hsa-miR-8056 hsa-miR-8076 hsa-miR-877-3p hsa-miR-92a-3p hsa-miR-93-5p
